Relations of Homo sapiens NXPH1 in MSigDB transcription factor motif sets, through Pathway Commons

NXPH1 has its expression controlled by ETS2; HIF1A; KLF12; LEF1; MAZ; MYB; MYC; MYCN; PAX4; PITX2; POU2F1; TCF3; TFAP4; TP53; VSX1.